# mitochondrial tRNA 5'-end processing

Organism: Sus scrofa
Source: Gene Ontology annotations
Aspect: biological process
Evidence codes: IBA biological aspect of ancestor; IEA electronic annotation

The process in which the 5' end of a pre-tRNA molecule is converted to that of a mature tRNA in the mitochondrion.

Genes annotated directly (3):
- HSD17B10 (hydroxysteroid 17-beta dehydrogenase 10): involved in, IEA
- PRORP (protein only RNase P catalytic subunit): involved in, IBA; IEA
- TRMT10C (tRNA methyltransferase 10C, mitochondrial RNase P subunit): involved in, IBA; IEA

Identifier: GO:0097745
Parent terms: is a mitochondrial RNA 5'-end processing; is a mitochondrial tRNA processing; is a tRNA 5'-end processing
